GO term: plasma membrane phospholipid scrambling
Species: Gallus gallus
Database: Gene Ontology annotations
Description: The movement of a population of phospholipid molecules from one leaflet of the plasma membrane bilayer to the opposite leaflet, resulting in loss of lipid asymmetry and surface exposure of phosphatidylserine (PS) and phosphatidylethanolamine (PE).
Identifier: GO:0017121
Synonyms: PL scrambling
Parent terms: is a plasma membrane organization; is a phospholipid translocation
Child terms with annotated genes: calcium activated phospholipid scrambling (2); phosphatidylserine exposure on apoptotic cell surface (6); phosphatidylserine exposure on blood platelet (1)
Aspect: biological process
Evidence codes: IBA biological aspect of ancestor; IEA electronic annotation

Genes annotated directly (2):
- PLSCR1 (phospholipid scramblase 1): involved in, IEA; IBA
- PLSCR5 (phospholipid scramblase family member 5): involved in, IEA; IBA

Genes annotated directly: involved in, IEA (13):
- P2RX7 (purinergic receptor P2X 7)
- VMP1 (vacuole membrane protein 1)
- LOC107055991 (autophagy-related protein 9A-like)
- ANO4 (anoctamin 4)
- ANO3 (anoctamin 3)
- TMEM63B (transmembrane protein 63B)
- VDAC2 (voltage dependent anion channel 2)
- SERINC3 (serine incorporator 3)
- SERINC2 (serine incorporator 2)
- ATG9A (autophagy related 9A)
- TMEM41B (transmembrane protein 41B)
- ANO6 (anoctamin 6)
- CLPTM1L (CLPTM1 like)

Further genes annotated to more specific terms (6):
- XKR7 (XK related 7)
- XKR6 (XK related 6)
- XKR8 (XK related 8)
- TRPC5 (transient receptor potential cation channel subfamily C member 5)
- XKR4 (XK related 4)
- ANO9 (anoctamin 9)
